inflammatory bowel disease 10
Drosophila melanogaster, Alliance of Genome Resources disease annotations

An inflammatory bowel disease that has material basis in variation in the ATG16L1 gene on chromosome 2q37.

Identifier: DOID:0110885
Synonyms: ATG16L1-RELATED CONDITION; IBD10; inflammatory bowel disease (Crohn disease) 10
Parent terms: is a monogenic disease; is a inflammatory bowel disease
Evidence codes: IEA electronic annotation

Associated genes (1):
- Atg16 (Autophagy-related 16): implicated, CEC (Atg16<d67>) PMID:28982685; CEC (Mi{MIC}Atg16<MI00187>) PMID:28982685 | implicated via orthology, IEA based on ATG16L1 (Hsa), Atg16l1 (Mmu)
